# phagocytic vesicle membrane

Organism: Bos taurus
Source: Gene Ontology annotations
Aspect: cellular component
Evidence codes: IBA biological aspect of ancestor; IEA electronic annotation; ISS sequence or structural similarity

The lipid bilayer surrounding a phagocytic vesicle.

Genes annotated directly (4):
- PIP4P2 (phosphatidylinositol-4,5-bisphosphate 4-phosphatase 2): is active in, IBA | located in, ISS; IEA
- MPEG1 (macrophage expressed 1): is active in, ISS | located in, IEA
- CLEC4E (C-type lectin domain family 4 member E): is active in, IEA
- SLC11A1 (solute carrier family 11 member 1): located in, IEA | is active in, IBA

Genes annotated directly: located in, IEA (36):
VAMP7 RAB23 SYT7 RAB8A SLC48A1 A0A3Q1MSA6 RILP RAB7B BoLA PIKFYVE P13752 SLC9A9 SLC15A2 RAB11A RAB32 APPL2 PIP4P1 RAB11B RAB5A P13753 RAB7A HVCN1 RAB38 IFI47 RAB22A
DNM2 RAB31 TLR2 INPP5B RAB8B LOC512672 E1BI37 TLR6 RAB39A CORO1A OCRL

Further genes annotated to more specific terms (1):
- LAMP1 (lysosomal associated membrane protein 1)

Identifier: GO:0030670
Synonyms: phagosome membrane
Parent terms: is a endocytic vesicle membrane; part of phagocytic vesicle
Child terms with annotated genes: early phagosome membrane (2); phagolysosome membrane (2)
